Organism: Caenorhabditis elegans
Source: WormEnrichr library GO Biological Process AutoRIF
Set type: genes linked to the term through PubMed papers that mention both

Genes (61):
tir-1 gpdh-1 xbp-1 ddb-1 ser-5 amx-2 dlk-1 fsn-1 cmk-1 atf-6 atf-7 fem-3 C30H6.8 daf-2 sek-1 mpk-1 skn-1 lin-45 egl-3 ins-6 cav-1 daf-18 mrp-1 egl-5 pop-1
sydn-1 ksr-1 end-1 ssup-72 acy-3 let-60 plp-1 med-1 pek-1 F46C5.9 olrn-1 cul-4 fos-1 pmk-1 unc-2 kgb-1 pdr-1 rpm-1 gar-3 lig-4 egl-19 daf-15 octr-1 trx-3 daf-16
cav-2 wdr-23 ndk-1 jun-1 gsk-3 ins-4 frm-1 vig-1 atf-2 unc-44 nsy-1

Gene set: regulation of MAP kinase activity (GO:0043405)
